Relations of Homo sapiens ENPP1 in MSigDB transcription factor motif sets, through Pathway Commons

ENPP1 has its expression controlled by CBFA2T2; CBFA2T3; E2F1; ELK1; ETS2; LEF1; MEF2A; NF1; POU2F1.